# PMC9710780-pone.0278155.s001.xlsx-Down-reg DEG-in-PV Chandelier

Organism: Homo sapiens
Source: Enrichr library Rummagene signatures
Set type: gene sets mined from supplementary tables of open-access papers
Resource: https://rummagene.com/

Labelled down (435):
ACTR2, ACTR3B, ADAM23, ADAMTS17, ADAMTS6, ADCY2, ADK, AEBP2, AFAP1, AFG1L, AGL, AGPS, AHI1, AJAP1, AKAP7, ALMS1, ANAPC4, ANKRD28, ANO4, ARHGAP20, ARHGAP44, ARID5B, ARNT2, ARSG, ATP9B,
ATR, ATRX, AUH, B3GALNT2, BABAM2, BACH2, BCAT1, BCL11A, BCL11B, BCL2L13, BCL7C, BDH1, BDP1, BEGAIN, BICDL1, BICRAL, BLTP3A, BMP2K, BMPR2, BPTF, BRWD1, BSN, CACNG3, CALN1, CAP2,
CASD1, CCDC57, CCDC66, CCDC88A, CCPG1, CDC14B, CDC14C, CDH6, CELF1, CENATAC, CEP43, CEP63, CERS4, CHD9, CHKA, CHSY1, CIRBP, CLCN4, CLEC2L, CLNS1A, CLSTN3, CLTC, CMSS1, CNOT10, CNOT2,
COL12A1, COMMD1, CRACD, CREB5, CREBBP, CSNK1E, CTNNBL1, DCLK2, DDX10, DDX17, DENND5A, DGKD, DHX32, DLC1, DMXL2, DNAAF11, DNAAF9, DNMT3A, DPH6, DPP6, DUSP10, DUSP16, ECPAS, EEFSEC, ELMO1,
ELMOD1, ELOVL7, EML4, EML6, ENTREP2, EPS15L1, ESCO1, ETFDH, EVL, EXOC1, EYA3, FAM171B, FAM20C, FAM222B, FAM78B, FAM81A, FAR1, FARSB, FASTKD2, FBXL4, FBXO16, FBXW4, FGF9, FGGY, FNDC3A,
FOCAD, FOXN3, FOXRED1, FRMD4A, FRMD5, FRMPD1, FSTL4, FUS, FZD3, GAB2, GAB4, GABPB2, GABRB3, GABRD, GALNT11, GALNT17, GAPVD1, GAREM1, GBF1, GGT7, GIPC1, GIT2, GLMN, GNPTAB, GON4L,
GPR149, GPR155, GRAMD1B, GREB1, GRIK2, GRIN2D, GSAP, GSK3B, HACE1, HDAC5, HDAC9, HGSNAT, HLTF, HM13, HOMER1, HOOK3, HSD17B12, ICA1, IFT172, IP6K1, IPO9, JAK2, KANSL3, KCNAB1, KCNC1,
KCNIP1, KCNMA1, KCTD8, KIAA0232, KIAA0825, KIF21A, KIF26B, KLF12, KLHDC1, KLHL5, LCLAT1, LDAH, LHPP, LIN52, LMAN1, LMTK3, LPGAT1, LRRC8B, LRRFIP1, LRRFIP2, MACO1, MAN1A2, MAP1LC3A, MAP3K3, MARCHF4,
MFSD11, MFSD8, MICAL2, MLLT10, MON2, MPC1, MPHOSPH9, MROH1, MRPS25, MSH3, MTFMT, MTM1, MTMR12, MTMR3, MTR, MTREX, MVB12B, MYCBP2, MYRIP, NACC2, NAP1L1, NCALD, NFIB, NFYC, NIPSNAP2,
NKTR, NMD3, NNT, NOS1AP, NOVA1, NOXA1, NPTXR, NR2C1, NR3C1, NRSN2, NSD1, NSMCE2, NT5C3A, OLFM2, ORMDL1, OSBP2, OSBPL3, OSBPL6, P2RY14, PACS1, PAMR1, PARD3, PCCA, PCMTD1, PCNX2,
PCNX4, PDZD2, PGAP1, PHACTR3, PHF20L1, PHTF1, PIBF1, PIGL, PIP5K1A, PITPNA, PITPNC1, PLAGL1, PLEKHH2, PMS1, PNMA3, PPARGC1B, PPHLN1, PPM1E, PPME1, PPP3CB, PPP3CC, PPP6R2, PPP6R3, PRICKLE1, PRKAA2,
PRKCB, PRKCE, PRKRIP1, PRMT8, PRPF8, PTCD3, PTPN9, PTPRM, PTPRT, R3HDM2, RAB3GAP2, RAB7A, RABEP1, RABGAP1L, RAD54L2, RALGAPA2, RAPGEF1, RASA2, RASGRF1, RASGRF2, RBM6, RBMX, RCOR3, REV3L, RGS12,
RHOT2, RIC8B, RIMBP2, RIMS2, RNASEH2B, RNF150, RNF24, RNF34, RTF1, RTN4RL1, RUBCN, SAMD5, SANBR, SARM1, SCFD2, SCG2, SECISBP2, SETBP1, SEZ6, SF1, SGIP1, SGK1, SHC3, SIK2, SIL1,
SIPA1L1, SIPA1L3, SLC25A12, SLC25A16, SLC2A13, SLC37A1, SLC4A4, SLC4A8, SLC8A3, SLF1, SMG6, SMIM14, SMURF1, SNRNP70, SOS2, SOX5, SPAG16, SPATA2L, SPATA6, SPATA7, SPEN, SPG11, SPOCK1, SPPL2B, SPRED2,
SRGAP1, SRGAP2, SRPK2, SRSF11, SRSF4, ST8SIA4, STK39, SUCLA2, SULT1A1, SULT1A2, SULT1A3, SULT1A4, SULT4A1, SUMF1, SVOP, SYT12, TAF15, TAF2, TARBP1, TAX1BP1, TBC1D22A, TBC1D5, TCAIM, TCERG1, TDRD3,
TEAD1, TENM3, TENT2, THRAP3, TM2D3, TMEM117, TMEM145, TMTC1, TPM3, TPTEP2-CSNK1E, TRIM33, TRMT9B, TRPC1, TRPC3, TRPM2, TSPOAP1, TSTD2, TTC17, TTC39C, TTC8, TTL, TUBE1, TYW1, TYW1B, UBE2G2,
UBE2K, UBE2O, UGGT2, UNC13A, UNC79, USO1, USP25, USP32, USP54, USP6, USP8, UTRN, VPS9D1, VTI1A, WDPCP, WDR20, WIPF2, WLS, WSB1, WWC2, YEATS2, YTHDC2, YY1AP1, ZBTB35, ZC3H12C,
ZC3H8, ZCCHC17, ZMYM5, ZNF106, ZNF292, ZNF438, ZNF532, ZNF704, ZNF804B, ZZEF1

Study: PMC9710780
